Organism: Mus musculus
Source: miEAA, GO Annotations indirect mature

microRNAs (36):
mmu-miR-200b-3p mmu-miR-27b-3p mmu-miR-758-3p mmu-miR-495-3p mmu-miR-29a-3p mmu-miR-376b-3p mmu-miR-15a-5p mmu-miR-10a-5p mmu-miR-150-5p mmu-miR-466d-3p mmu-miR-429-3p mmu-miR-9-5p mmu-miR-27a-3p mmu-miR-466e-3p mmu-miR-31-5p mmu-miR-181a-5p mmu-miR-761 mmu-miR-122-5p mmu-miR-339-5p mmu-miR-214-3p mmu-miR-33-5p mmu-miR-200a-3p mmu-miR-376c-3p mmu-miR-665-3p mmu-miR-3473c
mmu-miR-297b-3p mmu-miR-200c-3p mmu-miR-466a-3p mmu-miR-673-5p mmu-miR-706 mmu-miR-1903 mmu-miR-1192 mmu-miR-10b-5p mmu-miR-3086-3p mmu-miR-467g mmu-miR-3112-5p

microRNA set: monocyte chemotaxis (GO:0002548)
